labyrinthine layer blood vessel development (GO:0060716)
Rattus norvegicus, miEAA, GO Annotations indirect mature

microRNAs (1):
- rno-miR-290
